GO term: dihydrofolate reductase activity
Species: Arabidopsis thaliana
Database: Gene Ontology annotations
Description: Catalysis of the reaction: 5,6,7,8-tetrahydrofolate + NADP+ = 7,8-dihydrofolate + NADPH + H+.
Identifier: GO:0004146
Synonyms: dihydrofolate reduction
Parent terms: is a oxidoreductase activity, acting on the CH-NH group of donors, NAD or NADP as acceptor
Aspect: molecular function
Evidence codes: IBA biological aspect of ancestor; IDA direct assay; IEA electronic annotation; ISS sequence or structural similarity

Genes annotated directly (3):
- AT2G21550 (Bifunctional dihydrofolate reductase/thymidylate synthase): enables, IEA; IBA
- THY-1 (thymidylate synthase 1): enables, IDA PMID:29876984; IEA; IBA; ISS PMID:8374616
- THY-2 (thymidylate synthase 2): enables, IDA PMID:29876984; IEA; IBA; ISS PMID:8374616
